Gene set: PMC11479675-NIHMS2019542-supplement-2.xlsx-D_HIF1A_genes-Unnamed_1_HIF1A
Species: Homo sapiens
Database: Harmonizome dataset Rummagene Transcription Factor Associations 2026
Study: PMC11479675
Set type: transcription factor
Association: gene-transcription factor associations from automated text-mining of biomedical literature
Measurement: association by text-mining

Genes (93):
ADAMTS1, ADM, ADORA2B, AKAP12, ALOX5AP, ATP5PF, ATP5PO, AXIN2, BACE1, BACH2, BCL2L1, BIRC5, BMP2, BNIP3L, CAV1, CCL4, CCL5, CCND1, CCR7, CCRL2, CD274, CD36, CD70, CDCP1, CDKN1A,
COXFA4, CTDSPL, CXCL10, CXCL8, CXCR1, DTX1, EDN1, EGLN3, ERBB2, FAM53C, FHL2, FLT1, FUT7, GATA1, GLI1, H1-2, H2AC20, H2AC6, HP, HRK, ICAM1, IDO1, IFNG, IGFBP3, IL10,
IL1B, IL27, INHBB, IRS2, ITGA2B, ITGB2, ITGB3, ITGB5, LGALS1, LOXL1, MKI67, MMP1, MUC1, NRN1, NT5E, PDGFA, PDK1, PFKFB3, PFKL, PLAUR, PLOD2, POMK, PPFIA4, PRKAR2B, RAB20,
RIOK3, SDC4, SERPINE1, SLC16A4, SLC25A37, SLC2A1, SLC2A3, SLC8A1, SOCS3, SPACA9, TIMP1, TLR2, TNF, TNFSF10, UQCR11, VASP, WNT1, ZDBF2
